Organism: Mus musculus
Source: Enrichr library MGI Mammalian Phenotype 2017
Set type: genes associated with a phenotype

Genes (42):
Dcc, B4gat1, Bhlhe22, Bmpr1b, Celsr3, Cntn1, Dclk1, Efnb2, En1, Enah, Epha4, Epha8, Ephb1, Ephb2, Fezf2, Gap43, Gata3, Hoxb1, Klf7, L1cam, Mapk8ip3, Mnx1, Mycbp2, Ngfr, Nkx2-9,
Nr2f1, Nr4a3, Nrp1, Nrp2, Ntn1, Plxna3, Plxna4, Prdm8, Robo1, Robo2, Robo3, Sema3f, Sox10, Srrm4, Tubb3, Vax1, Vax2

Gene set: MP:0002961 abnormal axon guidance
